Set: GOBP_POSITIVE_REGULATION_OF_RIG_I_SIGNALING_PATHWAY
Species: Mus musculus
Database: MSigDB 2026.2.Mm, GO biological process
Description: positive regulation of RIG-I signaling pathway
Exact source: GO:1900246

Members (13):
- Ankrd17 (ankyrin repeat domain 17)
- Ddx60 (DExD/H box helicase 60)
- Dhx35 (DEAH-box helicase 35)
- Dhx58 (DExH-box helicase 58)
- Hdac6 (histone deacetylase 6)
- Oasl1 (2'-5' oligoadenylate synthetase-like 1)
- Pum1 (pumilio RNA-binding family member 1)
- Pum2 (pumilio RNA-binding family member 2)
- Trim15 (tripartite motif-containing 15)
- Usp15 (ubiquitin specific peptidase 15)
- Usp17le (ubiquitin specific peptidase 17-like E)
- Zc3hav1 (zinc finger CCCH type, antiviral 1)
- Zcchc3 (zinc finger, CCHC domain containing 3)
